Term: spinal cord (part 3 of 3)
Species: Sus scrofa
Database: TISSUES (Jensen lab), experiments channel; confidence from 1 to 5
Description: The cord of nervous tissue that extends from the brain lengthwise along the back in the vertebral canal, gives off the pairs of spinal nerves, carries impulses to and from the brain, and serves as a center for initiating and coordinating many reflex acts.
Identifier: BTO:0001279
Parent terms: part of central nervous system
Aspect: BrendaTissueOBO

Genes annotated directly: confidence 0, Array, continued:
LRGUK, LRIF1, LRIT1, LRIT2, LRP2BP, LRRC15, LRRC18, LRRC2, LRRC30, LRRC38, LRRC42, LRRC43, LRRC51, LRRC61, LRRC63, LRRC71, LRRC75B, LRRC8E, LRRCC1, LRRIQ1, LRRIQ3, LSM11, LSM14B, LSR, LTBP2,
LTV1, LYAR, LYPD3, LYPD5, LYPLAL1, LYSMD1, LYSMD4, LYZ, LZTS3, MAB21L2, MAB21L4, MACROH2A2, MAD1L1, MAGEH1, MAGEL2, MAGIX, MAK, MAN2B2, MANBA, MANSC4, MAP2K6, MAP3K14, MAP3K6, MAP4K1, MAP7D3,
MAP9, MARCHF4, MARVELD2, MASTL, MATN1, MBLAC2, MBOAT4, MC3R, MCCD1, MCF2L2, MCHR1, MCM3, MCM4, MCM9, MCPH1, MCTS1, MCUB, MDFIC, MDGA1, MEAK7, MED11, MED18, MED4, MEST, METRN,
METRNL, METTL13, METTL14, METTL22, METTL23, METTL2A, METTL5, MFAP2, MFAP5, MGAT1, MGAT2, MGAT4D, MIA, MICAL1, MID2, MIDEAS, MIGA2, MIIP, MIPEP, MIR103-1, MIR106A, MIR125A, MIR1271, MIR130A, MIR146B,
MIR152, MIR181C, MIR183, MIR18B, MIR204, MIR206, MIR215, MIR299, MIR29B-1, MIR29C, MIR325, MIR335, MIR362, MIR378-1, MIR382, MIR429, MIR484, MIR487B, MIR551A, MIR615, MIR744, MIR99A, MIRLET7I, MITD1, MKS1,
MLH3, MLKL, MLN, MLXIPL, MMACHC, MME, MMP1, MMP11, MMP13, MMP17, MMP19, MMP23, MMP9, MNMIP1, MOB3C, MOCS1, MOCS2, MOCS3, MOGAT2, MORN2, MOXD1, MPG, MPHOSPH10, MPL, MPP3,
MPP7, MPST, MR1, MRC1, MRO, MROH7, MRPL2, MRPL24, MRPL30, MRPL36, MRPS14, MRPS25, MRPS28, MRS2, MRTO4, MS4A12, MS4A8, MSANTD1, MSC, MSH2, MSH5, MSMB, MSRB1, MSRB2, MSS51,
MST1, MT-2B, MTA2, MTAP, MTCL1, MTFMT, MTFR2, MTNR1B, MTRF1, MTRF1L, MUC2, MUSK, MYB, MYBPC2, MYBPH, MYC, MYCN, MYF6, MYH7, MYH7B, MYH8, MYL2, MYLK4, MYMK, MYO19,
MYO1B, MYO5B, MYOM2, MYOZ2, MZT1, N4BP3, NAALAD2, NAALADL2, NAB1, NADK2, NADSYN1, NAF1, NAGLU, NANOG, NANOS2, NANS, NAP1L2, NAPSA, NARF, NAT9, NBAS, NCAPH, NCAPH2, NCLN, NCR2,
NDC1, NDUFA6, NDUFAF4, NDUFAF5, NDUFB3, NEB, NECTIN2, NEIL1, NEIL2, NEIL3, NEK10, NEK11, NEK3, NEK5, NEK6, NEK8, NELFA, NEU1, NEU2, NEU3, NEURL2, NEURL3, NEUROD1, NEUROD4, NEXN,
NFATC4, NFE2, NFE2L3, NFIL3, NFKBIE, NFYA, NGDN, NHLH1, NHP2, NHSL3, NINL, NIPAL1, NKAIN1, NKIRAS2, NKX1-2, NKX2-2, NKX2-3, NKX2-4, NKX2-5, NLE1, NLRC3, NLRP4, NLRP6, NLRX1, NMBR,
NME3, NMNAT1, NMRK1, NMU, NNMT, NOAZFP, NOCT, NOL10, NOP14, NOP2, NOP9, NOS1AP, NOS2, NOS3, NOXA1, NOXO1, NPFFR1, NPFFR2, NPHP1, NPM1, NPM3, NPTX2, NPY1R, NPY2R, NR0B1,
NR0B2, NR2E1, NRAP, NRDE2, NRG4, NRIP2, NRL, NRXN3, NSMAF, NSUN3, NSUN5, NSUN6, NT5C, NTF3, NTF4, NTHL1, NTMT1, NTMT2, NTN3, NTN4, NTRK1, NTSR2, NUAK2, NUBP2, NUDCD2,
NUDT1, NUDT11, NUDT14, NUDT18, NUDT19, NUDT2, NUDT6, NUF2, NUFIP1, NUP210L, NUP35, NUP43, NUTM1, NWD2, NXPH1, NXPH2, NXPH3, NXPH4, NYAP2, OBP, OBP2B, OC90, ODF4, OIP5, OIT3,
OLF42-3, OLFML1, OLFML2B, OLIG3, OLR1, OMD, ONECUT1, OPLAH, OPN4, OPTC, OR10A4, OR10S1, OR10Z1, OR13C3, OR1D5, OR2K2, OR2S2, OR4E2, OR4K17, OR51C1P, OR51E1, OR51F1, OR51F2, OR51G1, OR51G2,
OR51S1, OR52H1, OR52R1, OR5C1, OR6K3, OR6K6, OR6P1, ORAI1, ORC1, ORC6, OSBPL10, OSBPL5, OSBPL7, OSBPL9, OSGEP, OSR1, OSR2, OTOP2, OTOP3, OTUB2, OTUD6A, OTX1, OVOL1, OXT, P2RX1,
P2RX2, P2RX3, P2RX4, P2RY10, P2RY4, P3H2, P3H4, P4HA2, PACRGL, PADI3, PADI4, PAK5, PALB2, PALMD, PAM16, PAMR1, PANX1, PAOX, PAPLN, PAPPA2, PAQR5, PAQR9, PARS2, PASK, PATL1,
PAX1, PAX4, PAX5, PBDC1, PBK, PCED1B, PCK2, PCSK1, PCSK9, PDC, PDCD2L, PDE11A, PDE8B, PDGFB, PDIA2, PDRG1, PDSS1, PDX1, PDZD4, PDZK1IP1, PDZRN4, PEAR1, PEBP4, PELP1, PER2,
PEX12, PEX3, PFDN4, PFDN5, PFKM, PGBD1, PGLYRP2, PGR, PHF13, PHF21B, PHF7, PHKG1, PHLDA2, PHLDB2, PHLDB3, PHOSPHO1, PHOX2A, PI16, PI3, PIBF1, PIDD1, PIEZO2, PIGF, PIGL, PIGR,
PIGX, PIK3CD, PIK3R6, PIM2, PIMREG, PJVK, PKD2L1, PKD2L2, PKDCC, PKMYT1, PKN3, PKP2, PLA2G2F, PLA2G4A, PLA2G4E, PLAU, PLAUR, PLCB2, PLCG2, PLCH1, PLCL2, PLEK, PLEK2, PLEKHA4, PLEKHO2,
PLGRKT, PLIN4, PLK2, PLPP5, PLPPR2, PLSCR3, PLSCR5, PML, PMS1, PMVK, PNKP, PNLIP, PNMA8A, PNPLA1, PNPLA3, PNPT1, PODN, PODXL2, POF1B, POGLUT2, POLD1, POLE, POLM, POLN, POLR1B,
POLR2I, POP1, POP5, POSTN, POU1F1, POU2AF1, POU2AF3, POU3F1, POU5F1, PPFIA2, PPFIBP2, PPID, PPL, PPOX, PPP1R14C, PPP1R1A, PPP1R3B, PPP1R3G, PPP2CA, PPP2R2B, PPRC1, PPY, PRADC1, PRDM6, PRDM8,
PRELID2, PRF1, PRICKLE3, PRIM1, PRIM2, PRIMPOL, PRKAG3, PRKRIP1, PRM2, PROM2, PROX2, PRPF40B, PRR14, PRR35, PRRG2, PRSS12, PRSS21, PRSS22, PRSS23, PRSS36, PRSS53, PRSS57, PRX, PRXL2B, PSAPL1,
PSD, PSMB11, PSMB9, PSMC3IP, PSMD4, PSMG3, PSORS1C2, PSRC1, PSTPIP1, PTBP1, PTCD1, PTGFR, PTGR1, PTGR2, PTGS1, PTH2, PTH2R, PTK2B, PTK7, PTPN22, PTPN5, PTPRN, PTPRO, PTS, PURA,
PUS3, PUS7L, PUSL1, PVRIG, PWP2, PXYLP1, PYCARD, PYGM, QRSL1, QTGAL, R3HCC1L, RAB11FIP1, RAB11FIP3, RAB20, RAB25, RAB27A, RAB34, RAB37, RAB39A, RAB39B, RAB9B, RABEP2, RABEPK, RAD51, RAD51C,
RAD54B, RAD9B, RADX, RAF1, RAG1, RAMAC, RANBP3L, RAPGEFL1, RARA, RARG, RASA3, RASD1, RASGRP4, RASL10A, RASL12, RASSF1, RASSF5, RAX, RBBP4, RBBP8NL, RBFA, RBM23, RBM24, RBM44, RBM45,
RBP3, RBP7, RBPMS, RCAN3, RCCD1, RDH12, RDH16, RDH5, REC8, RECQL, REEP4, REG4, REL, RELB, REM2, REN, RETN, RETNLB, REXO1, RFC4, RFTN1, RFX5, RFXANK, RGR, RGS12,
RGS20, RGSL1, RHBDL2, RHBDL3, RHCG, RHO, RHOD, RHOF, RILP, RIMS4, RIOK1, RIPK3, RIPK4, RIPPLY1, RLBP1, RLN2, RMDN2, RMI1, RMND1, RND2, RNF113A, RNF122, RNF138, RNF151, RNF180,
RNF183, RNF222, RNF223, RNF25, RNF32, RNF6, ROBO4, ROM1, ROPN1L, ROR1, ROR2, RPA2, RPAP1, RPIA, RPL10L, RPL17-C18orf32, RPL22L1, RPL26, RPP25, RPS15, RPS27L, RPS29, RPS6KA6, RPS6KL1, RRP12,
RRP8, RSAD1, RSAD2, RSL24D1, RSPH14, RSPH3, RSPO4, RTP1, RTP3, RUMY1, RUNDC3B, RUNX2, RWDD3, RXFP1, S100A12, S100A2, S100A3, S100A4, S100A9, S1PR2, SACK1D, SACK1F, SACK1G, SALL3, SAMD14,
SAMTOR, SANBR, SAR1B, SARDH, SARS2, SASS6, SAXO2, SAXO6, SBK1, SBSPON, SCIMP, SCML4, SCN4B, SCN9A, SCNN1G, SCTR, SCUBE1, SCUBE3, SCYL1, SDC1, SDCBP2, SDHD, SDR42E1, SDS, SEC13,
SEC16B, SEL1L3, SELENOK, SELENOM, SELENOV, SELL, SELP, SEMA3E, SEMA3F, SEMA4A, SEMA6C, SENP7, SEPTIN12, SERINC2, SERPINA6, SERPINA7, SERPINB2, SERPINB5, SERPINB8, SERPIND1, SERPINE3, SERPINI1, SERPINI2, SERTAD1, SERTAD4,
SERTM1, SETD1A, SETD4, SETD9, SFMBT1, SFR1, SFRP5, SFT2D3, SFTA2, SFTPA1, SFTPB, SFTPC, SFXN2, SGCG, SGO2, SH2B2, SH2D2A, SH2D3C, SH2D5, SH2D7, SH3BGR, SH3BP5, SH3RF3, SH3TC1, SHB,
SHF, SHH, SHISA2, SHPK, SIGLEC15, SIPA1L2, SIRAL2, SIX1, SIX6, SKIC3, SKIDA1, SLA, SLA-DOA, SLC10A2, SLC10A4, SLC12A8, SLC13A1, SLC13A5, SLC15A1, SLC16A12, SLC16A3, SLC16A7, SLC16A8, SLC17A6, SLC18A1,
SLC1A7, SLC22A14, SLC22A3, SLC22A6, SLC24A1, SLC24A5, SLC25A14, SLC25A15, SLC25A19, SLC25A21, SLC25A22, SLC25A34, SLC26A2, SLC26A3, SLC26A5, SLC27A3, SLC28A2, SLC28A3, SLC2A7, SLC30A10, SLC31A2, SLC34A2, SLC35A1, SLC35D2, SLC35D3,
SLC35F2, SLC35F4, SLC35G2, SLC35H1, SLC38A11, SLC38A4, SLC39A4, SLC39A8, SLC46A2, SLC46A3, SLC47A2, SLC4A1, SLC4A11, SLC4A8, SLC5A1, SLC66A3, SLC6A14, SLC6A19, SLC6A2, SLC6A3, SLC6A4, SLC71A2, SLC7A4, SLC9A5, SLC9B2,
SLC9D1, SLCO1C1, SLIT1, SLIT3, SLITRK4, SLITRK6, SLU7, SMAD6, SMARCE1, SMC2, SMC5, SMIM8, SMPD2, SMPD5, SMPDL3B, SMPX, SMYD4, SNAI2, SNAPC5, SNED1, SNPH, SNRNP25, SNRNP27, SNRNP35, SNRPE,
SNRPF, SNRPN, SNX12, SNX20, SNX21, SNX31, SOFU1, SOSTDC1, SOWAHD, SOX14, SOX3, SP7, SPACA4, SPACA6, SPACA9, SPATA25, SPATA2L, SPATA46, SPATA6L, SPATA7, SPATC1, SPC25, SPDL1, SPEF1, SPEF2,
SPG21, SPIRE2, SPMI, SPMIP8, SPNS3, SPOUT1, SPPL2C, SPR, SPRTN, SPRY4, SPSB2, SPSB3, SPSB4, SPTA1, SRL, SRPK3, SRRM4, SSBP3, ssc-miR-17-5p, ssc-miR-1839-5p, ssc-miR-30b-5p, ssc-miR-30c-5p, ssc-miR-545-3p, ssc-miR-676-3p, ssc-miR-708-5p,
SSTR2, ST14, ST3GAL1, ST6GALNAC1, ST6GALNAC6, ST8SIA2, STAB1, STAC2, STAMBPL1, STAP1, STAP2, STARD10, STARD5, STARD8, STC1, STC2, STEAP4, STING1, STOML1, STOX1, STPG1, STPG2, STPG3, STRA6, STX11,
STX3, STX4, STYK1, STYXL1, SUGP2, SULF1, SULT2A1, SUMF1, SUMF2, SVEP1, SWT1, SYCE1, SYCE1L, SYCE3, SYCN, SYCP2, SYDE2, SYK, SYN3, SYNE2, SYNE3, SYNGR4, SYNPR, SYPL2, SYT10,
SYT14, SYT16, SYT3, SYT6, SYTL1, TAC3, TAC4, TACC2, TACC3, TACR3, TACSTD2, TAF1C, TAF3, TAF5, TAFA1, TAFA4, TAGLN3, TARS3, TAS1R1, TAS1R3, TAS2R9, TBATA, TBC1D10B, TBC1D16, TBC1D2,
TBC1D20, TBC1D25, TBC1D7, TBC1D8, TBK1, TBKBP1, TBR1, TBX18, TBX19, TBX2, TBX20, TC2N, TCAP, TCEAL1, TCEAL8, TCEANC2, TCF19, TCF23, TCF7L1, TCL1A, TDH, TDP1, TDRD1, TDRD12, TDRD9,
TEC, TECPR1, TECPR2, TEDC2, TEDDM1, TEFM, TEN1, TENM2, TENT4A, TENT5B, TES, TESC, TEX14, TEX30, TEX44, TEX52, TEX9, TF, TFAP2A, TFEC, TFF2, TFF3, TFPI, TFPI2, TFR2,
TGFA, TGFB1, TGFB3, TGM3, TGS1, THAP1, THAP6, THAP9, THBS3, THEMIS2, THSD1, THUMPD1, THYN1, TIAM2, TICAM1, TIE1, TIFA, TIMM8A, TIMP4, TINAGL1, TIPE2, TIRAP, TLDC2, TLE2, TLE3,
TLL1, TLNRD1, TLR10, TLR5, TLR6, TLX1, TM4SF4, TM4SF5, TMC3, TMC5, TMEM102, TMEM131L, TMEM132C, TMEM132E, TMEM138, TMEM139, TMEM143, TMEM14A, TMEM156, TMEM158, TMEM177, TMEM182, TMEM196, TMEM200A, TMEM204,
TMEM208, TMEM212, TMEM220, TMEM236, TMEM242, TMEM247, TMEM252, TMEM266, TMEM270, TMEM273, TMEM38A, TMEM38B, TMEM40, TMEM45B, TMEM51, TMEM54, TMEM74, TMEM79, TMEM82, TMEM86A, TMEM86B, TMEM89, TMEM95, TMF1, TMPRSS11D,
TMPRSS6, TNF, TNFAIP1, TNFAIP8, TNFRSF4, TNN, TNNC2, TNNI3, TNNT2, TNP2, TNS4, TNXB, TOE1, TOMM20L, TOMM40L, TOMM6, TOP3B, TOPAZ1, TOR1AIP2, TOX2, TP53, TP53I13, TP53I3, TP63, TP73,
TPD52L1, TPM4, TPRKB, TPST2, TRAF2, TRAF3IP3, TRAIP, TRAT1, TREML1, TREX2, TRH, TRHDE, TRHR, TRIB3, TRIM10, TRIM21, TRIM25, TRIM32, TRIM40, TRIM67, TRIM7, TRIM72, TRIP4, TRIP6, TRMT10C,
TRMT11, TRMT1L, TRMT2B, TRMT61B, TRMU, TRO, TRPC3, TRPM8, TRPV3, TSC22D4, TSEN2, TSEN34, TSKS, TSLIG3C, TSPAN1, TSPAN11, TSPAN12, TSPAN18, TSPAN2, TSPO, TSPOAP1, TSR2, TSSK2, TSSK3, TSTD1,
TTC12, TTC21A, TTC21B, TTC29, TTC36, TTC38, TTC7A, TTC8, TTF1, TTF2, TTK, TTLL4, TUBD1, TUBE1, TUBGCP6, TUFT1, TULP3, TXLNB, TXNDC17, TXNDC9, TXNL4A, TYMS, TYW1, TYW3, TYW5,
UBA7, UBAC2, UBAP1, UBASH3A, UBE2J2, UBE2T, UBE2U, UBE2V1, UBN1, UBQLN3, UBXN10, UCP2, UCP3, UGGT2, UGT1A6, UHRF1, UMOD, UNC13C, UNC13D, UNC5A, UNC5C, UNC5D, UNCX, UNG, UNKL,
UOX, UPF2, UPF3A, UPK1A, UPK2, UPK3BL2, UPP1, UQCC1, URAD, URGCP, USH1G, USP18, USP43, USP46, USP49, USP51, USP53, UTP14A, UTP15, UXT, VASN, VAV2, VAV3, VAX2, VGF,
VGLL1, VGLL2, VILL, VIPR2, VIT, VMO1, VPREB1, VPS37B, VPS37D, VSIG1, VSIG8, VSTM1, VSTM2L, VSTM5, VSX2, VTCN1, VWA7, VWC2, VWC2L, WAP, WARS2, WDFY4, WDHD1, WDR24, WDR33,
WDR73, WDR81, WDR89, WDR90, WDR97, WEE2, WFDC1, WFIKKN2, WHRN, WIPF3, WNT2, WNT3, WNT5A, WRAP53, WSCD2, WWC2, XCR1, XKR7, XKR8, XKRX, XPA, XRCC2, XYLB, XYLT2, YDJC,
YEATS4, YOD1, YTHDC2, ZACN, ZAN, ZBBX, ZBTB12, ZBTB2, ZBTB24, ZBTB3, ZBTB35, ZBTB48, ZC3H12D, ZC3H3, ZC3H4, ZC3H8, ZCCHC18, ZCCHC8, ZCWPW1, ZDBF2, ZDHHC1, ZDHHC19, ZDHHC24, ZDHHC8, ZFAND4,
ZFAT, ZFHX2, ZFP28, ZFP69B, ZFTRAF1, ZFYVE19, ZFYVE28, ZIC2, ZIC5, ZKSCAN2, ZMAT4, ZMYND12, ZMYND15, ZNF10, ZNF175, ZNF180, ZNF185, ZNF202, ZNF205, ZNF213, ZNF215, ZNF23, ZNF235, ZNF263, ZNF274,
ZNF283, ZNF322, ZNF35, ZNF354B, ZNF366, ZNF367, ZNF385B, ZNF395, ZNF397, ZNF410, ZNF471, ZNF484, ZNF488, ZNF502, ZNF524, ZNF546, ZNF568, ZNF575, ZNF576, ZNF584, ZNF622, ZNF624, ZNF646, ZNF662, ZNF668,
ZNF704, ZNF713, ZNF782, ZNF784, ZNF786, ZNF789, ZNF79, ZNF804A, ZNF81, ZNF821, ZNG1, ZP2, ZPBP, ZPR1, ZRANB3, ZSCAN20, ZSCAN31, ZSCAN4, ZSWIM1, ZSWIM3, ZSWIM9, ZUP1, ZW10, ZWILCH

Genes annotated directly: confidence 2, Array (2370):
USP54 TMA7 SMARCD1 LOC100739719 ACVR1 AFF4 KIFAP3 FBXO6 ATXN1 SGCD TP53BP2 SNX27 EGLN1 NEGR1 SCAI SLC22A23 UBAP2 SLA-DMA NCSTN EPAS1 RIGI SLC25A29 EIF6 ABHD16A RTF1
PRKAB2 MTSS2 CNGB1 YIPF1 KCNJ10 TMEM192 ARHGEF12 HHIP CX3CR1 CLEC18 FUS ZNF706 NKTR BRK1 HIF1AN PSMB1 CASK ZFHX3 MMP2 UQCRC2 VAMP2 SERP1 VTA1 DTNB PHF20L1
IRAK1 EPC1 FOXO3 PRNP ARRDC4 SKA2 HIRA ATP6V1C1 DTNA PJA2 A0A5G2QBT0_PIG SAP30BP KRTCAP2 TNKS ATE1 THRA COX6B1 SLC25A27 CSTF1 SF3A3 GPANK1 HIP1 RASAL2 KIT TUT4
ACP6 PSMB6 IP6K1 KIF5A PVALB KATNAL1 RPAP2 MX1 CORO6 MTUS1 GLT8D1 CD164 MBD5 ATG2B MXI1 CLOCK UQCR10 SLC30A6 RANBP9 LENG8 PDE4D WDR55 AGFG1 RHOB TEAD1
PISD KCNJ3 TMEM33 RTL6 ACSL3 PDE6D EXTL3 EMSY TMED2 SCN8A LOC100154071 TP53INP1 VPS4B TACC1 PHIP SH3KBP1 THSD7A PDIA6 SLC33A2 FCGRT ANKRD28 PRR14L TAF2 KLHL9 SP3
ATP10B ZBTB41 NLGN1 USO1 TCF4 NTRK3 ST8SIA1 FSCN1 IRAK3 SFT2D1 SETD3 SHOC2 OLFM1 ATG7 SGCE LIMD1 NPTN GOT1 SULT4A1 POT1 BAG5 GPT2 ATP1A3 ADGRG1 ATP11B
RELN MINK1 HSPA13 GSTA4 ENTPD1 SUCLA2 RPS12 UBR4 AMOTL1 LHPP PHLPP1 LIMA1 GIT2 RILPL1 CCDC88A CMBL LRCH4 YWHAH PRKAG1 DPAGT1 PPIE DXO ZNF365 TMOD2 PHACTR3
ELAVL3 IDH3G INA VSIG4 MYO5A C5orf51 HSP90B1 TNKS2 ANKRD52 IDE AUTS2 ACY1 SRSF6 VAC14 BBX FBXO8 CPD ABI1 CPPED1 MTSS1 XPO7 FGD4 CP RPS9 APH1A
GGT7 CRBN MYO1D SRRT MAP4K3 VPS26A ZYG11B ALG8 IPO13 PEG3 GYG1 DNAJC1 SNAPC3 TMEM26 PRRT1 PCCB TET1 CDK10 MADD LGI3 ST3GAL3 NDUFS4 HLCS LINGO1 ATP6V1E1
AGL GNA12 ERP44 LATS1 CHD8 MED6 UBXN4 HMBOX1 SYPL1 SF3B3 EXOC6B RPL6 MSN AKAP11 CPEB3 ARPC5 AK4 RAPGEF2 PFKP PTPN11 TRPC4AP NDUFS2 GPR137B CEP20 GLS
ZYX BRAF ARNT SLCO3A1 OPALIN BMPR1A LUZP1 SNX30 ATF6 IFRD1 GNAI3 PRDM2 TGFBR2 TET2 TMEM132B BZW1 LRRC58 CTNNB1 NHERF2 ERP29 MARCHF5 TM7SF3 CBL GDF11 EXOC4
SGMS1 HSPD1 SLC25A11 OPHN1 ATAT1 KCNA1 EIF4A2 MOSPD2 ANG NAA25 ZC3H13 DOCK10 ERCC3 TP53BP1 SSB ZAR1 DHCR7 SORBS1 ABHD3 CHST3 CAMK2G IGFBP7 PPP1R16B PIP4P2 CCSER2
PTAR1 STT3B SEC11C CNIH1 STOM SLC25A43 PCBP2 EPB41L4B DLC1 UBAP2L PPP4R2 EI24 PRMT2 RAD23B ARL1 TLCD3A NBN EPS15 USP30 CCDC149 SMG7 DDX3X RNF38 ARMH3 WASHC5
RBL2 C20orf194 CD38 RHOQ IARS1 RETREG2 ACTR3B AHNAK2 UQCC2 BAZ1B ENOPH1 FAM120C DNER SGSH RAB33A LIFR USP7 FLNB DLG1 SOS2 MMAB RIDA CKB SUSD6 RAB18
AIMP1 SEC14L1 CCAR1 STMN4 VTI1A EPB41L3 ABHD12 ATP1A4 DCTN5 TTC7B ANXA7 XRN1 DLG5 POLDIP3 PFN1 ZDHHC20 ZC3HAV1 MGLL ANKIB1 ZNF664 KDM2A NAV3 ADGRB3 SULF2 HSF4
RAP1GDS1 TMEM170A LRRC28 DISP3 SLC3A2 HEPACAM2 GFPT1 ZFAND3 PSMF1 TAX1BP1 NOL11 NIPAL3 CFI CLIP3 HDAC1 DUSP1 NIFK RGS6 NOVA1 SNX5 NME1 LOC100515554 RBM39 HOOK3 CTTNBP2NL
PM20D1 PPARGC1A NFS1 TTC22 MLLT10 ADGRL1 MAP1LC3B TRPC1 ID2 SET DPY19L3 RASSF8 ZMYM2 KPNB1 CDK16 PODXL TFRC SYNGAP1 STAU2 ENPP4 DPY30 AP3M2 IFNGR1 TMEM117 STXBP3
NACA CSMD1 CCDC186 BSCL2 FOXN3 SSBP4 PHB1 GBF1 DCLK2 CYLD ZFYVE21 TXNDC15 SBDS COX4I1 NTN1 FBXL20 EID1 ACSS3 ENTPD5 LAPTM4A RNF41 RC3H1 PARM1 PLA2G7 CBR4
ZC3H7A PRRT3 DDHD2 ZMYM4 ADAMTS9 CPLANE1 RCC2 LGMN QRICH1 PAFAH1B3 RPS27 ANP32A GAN BAG3 MECP2 TSN SEMA5A PIK3C2A MBNL1 ATP6V0C PEX19 TRAPPC9 DHRS7 DNAJC3 RYBP
TMEM184C NSF PSMA4 CNOT11 ATP5MC3 POLR2B OSBPL1A ARHGEF17 FAF1 PES1 SMAP2 CNOT7 CA10 CDH11 SLC9A8 VAMP3 CDH13 LGI1 LDLRAP1 AGO1 CSTF2T CILK1 SCARA3 PAPOLA IVD
WBP1L RNF146 INO80D RMND5A SERPINF1 TSPYL1 NELFCD FXYD6 MFGE8 GLYR1 REEP1 NOL4L MDM2 HNRNPF ST18 LOC100517166 RXRG NBL1 SDC4 P2RY1 GRK3 DENND5A FNBP1 SPATS2L RPL24
CAP1 PCK1 CNOT4 PCNX1 COL6A2 MBD2 EIF5A DCP1A TRAPPC8 ATP2B4 CDC27 IGBP1 ATP1B3 THRAP3 SCN1B AMD1 PYGL GJB1 ZFP36L1 LMF1 PDZD8 RETSAT RYR2 HEPACAM SDHA
ZNF862 UXS1 VBP1 PPP2R1B GPR17 PCNX4 I3L9Z6_PIG TIAL1 MICAL3 LGALSL SLC39A7 H3-3A INHA ITPR2 FBXW4 PI4KA AIF1 SUCLG1 ARID2 TPR SGPL1 RNPS1 RPS6KC1 SH3PXD2B COL6A1
GTF2I KAT6B SMNDC1 TMEM63B PYURF VPS39 SLC39A9 MLLT11 KHDC4 PCBP1 TOR1AIP1 ERGIC2 GPX4 ECH1 SETBP1 ENTPD6 GPR37L1 ANAPC16 LUM SYNCRIP ARHGAP12 MAX UBE2H GALNT2 CPNE1
CCT2 NCK2 PABPN1 HMGN4 EIF2A WDR13 FAT3 CNOT9 VPS28 C1QB RAB14 CPSF6 PFKFB3 ZBTB38 ITGAV DGCR8 SP1 NEMF CDS2 ASIC1 SRF EXOSC10 LRIG1 TENM1 PIK3C2B
HEATR5B PPT1 RB1CC1 HSPA12A PUS10 CYB5B EIF4G1 ASPDH HIP1R CLINT1 TMEM131 GABRG2 WIPF1 NHERF1 TBC1D5 ZDHHC6 ssc-miR-181d-5p POPDC1 TRAK1 GORASP1 PREX1 VCAN SLC16A1 HAPLN2 SLC25A44
VDAC3 IGSF1 INPP4A PPIG ACAT2 NNAT SUFU DECR1 PPP6C SOX9 DPP6 RNF11 TJP2 PIGA DPP7 ARAP2 EHD4 CTIF KIF5B ADGRL2 SDC3 TTYH1 DIPK1A VEZF1 PRUNE2
RARRES2 MAPRE1 CHIC1 WDR7 BIRC6 GFRA1 SALL1 GSK3B IKZF3 SEMA6A RING1 SZT2 NIPSNAP1 LIMCH1 SUMO2 RPS24 A0A5G2R9S5_PIG HNRNPDL RPL10A TRIM9 PRKAR1A UBL5 P2RY12 TRIM23 PXK
MAPK10 PKIG GOSR1 SRP9 PLBD2 SRSF2 ACER3 GRSF1 ZMYND8 SEC23B CCDC82 INTS3 KLHL24 ISG12(A) OXR1 DCUN1D3 EPHX2 LOC100515348 UBE2K AP2B1 PSAT1 EFR3A RNASET2 MAP1A ACSBG1
RAB22A NCOA6 PAFAH1B2 SLC25A3 GRIA3 RALBP1 GOLM1 BCAT2 CD59 MAPKAPK5 ARHGAP21 ACADSB SELENOF MYADM KCNJ2 WASF2 UBE2N SPECC1L SLC25A1 LOC100512195 ATP9B TMEM41B SEC24B TAOK1 PPIL3
RFC2 BCR A0A5G2R693_PIG INSIG1 DDX17 TUBB2B GNA13 ANAPC1 EDEM3 DEDD DMXL2 SPAST GATM ZNF644 GPR155 CYB5R1 CHMP5 CCNL2 C6orf89 CREB5 FRAS1 C1orf198 EFHD1 LYZL6 ATP6V0E1
RAPGEF5 AKT3 RAB15 CALCOCO2 MITF CIC KLHDC3 GANAB ARHGAP32 RER1 SUZ12 PACSIN1 UBFD1 CETN2 LONRF3 PIK3C3 PEBP1 TSLIG3A FBXW11 IFT52 ZFP64 SNX13 AP2M1 SZRD1 TEX261
PPIL2 SUPT20H PSMD11 MEF2A GPCPD1 EMC4 TSPYL2 RGMA ACSL1 STAT5B DNAJA1 CHMP2B ATF6B SMYD5 RORA DEPDC5 SLC14A1 RETREG3 ASB1 FIP1L1 DDAH1 MDGA2 ZDHHC2 PDCD6IP GPD1
FITM2 R3HDM2 MPZL1 LAMA2-2 PABPC1 GOT2 DPM1 MAN1A2 LGALS8 VEZT DNAJB11 TAF9B LDHB CSDE1 RAB30 SCRN1 PCYT1A LOC102162486 STIM1 CTNNA2 ILRUN ASXL2 SRSF1 LSM6 AP3M1
FAR1 ZNRF3 DAB2 CNOT8 LRATD2 CDC73 GPRC5B FBXO32 RRBP1 AKAP13 EIF3J LRRC40 JAM3 COG6 RIMS1 SLC25A35 RHPN2 RICTOR RASGRP3 UCHL3 CPNE3 KCMF1 KARS1 MCM2 ASCC3
DCAF1 TPST1 STAT2 ATP5PB MKLN1 CLCN6 C16orf72 LOC100127131 F1RHI4_PIG VLDLR NPPC ITGA6 STX7 ALG10 EXOSC9 MAOA CYP51A1 UBE2W NF1 GSPT1 CTSB LUC7L3 MIR370 CCDC43 EPHA4
FAM102A THY1 ARHGAP5 HERC1 STAT1 PXMP4 MANBAL CLCN3 M6PR PRP4K SETD7 PPIB CSDC2 TNFRSF1B NAPB ROMO1 TM9SF2 SYNJ2BP RAE1 STAT3 EEFSEC FRMD4B CDC45 ZDHHC14 PLEKHA6
DPYSL5 CHRDL1 SPRED1 SLA-2 SYNJ1 XPO6 CYFIP2 MYO1E GPAT4 WSCD1 AARS1 NFE2L1 FUCA2 KLHL28 MSANTD3-TMEFF1 ILK ATF4 CDK19 TXNRD1 PSMC1 SGK1 SLC38A9 NIPSNAP3A SNX1 SLC38A2
COX5A EPHX1 FHL1 UHMK1 CDK2AP1 CACUL1 NR2F2 EIF1AY NBR1 HSPE1 TSPAN7 B4GALNT1 TMEM47 FMOD MRPS26 RPS6 NEK7 LYPLA1 HDHD2 PDHA1 SERBP1 PSKH1 FBXO28 SMAD9 CAPZA2
CCNI RYK GOLIM4 JCAD RNF4 S100A11 PPP1R9A USF1 AKIRIN1 AGER DNAJC6 FRS2 DIXDC1 ERMP1 CUTA IQSEC1 SERPINE2 NUTF2 MAL ABCG2A STAU1 SCAMP2 CHST10 PTPRD FBXW5
NUP214 RBCK1 RB1 RALGDS TCN2 NRXN1 TMEM178B MCL1 ANXA11 ARNT2 SLAIN2 TNRC6A PARK7 SLC2A5 ELMOD1 CCT5 MINDY1 CDK4 MARCHF6 VAMP7 PLEKHA3 OMG SMAD4 MICU2 DDIT3
FOXO1 PLTP BCKDK SLC49A4 HABP4 NTM POLR2G WDFY3 DROSHA NIF3L1 STXBP1 INPP5F TMEM181 SLC30A9 RAB3GAP1 ZDHHC17 LIN7C MORN4 PUF60 SEC31A SEPTIN3 ANKRD12 BCLAF1 FGF2 ACACA
TADA3 CXCL12 USP22 VSNL1 FXYD7 GNG10 WDTC1 LOC100624648 TMEM145 RGPD4 DYNLT1 NSD3 APPBP2 NDFIP1 PLEKHH1 PLEKHA1 DAAM1 ZBTB11 MIR574 AGPS FAM174B WSB2 RALGAPB WARS1 PDCL
CDHR1 EIF4E ALDH2 ZCCHC17 USP34 HOPX CREBBP ACP2 COX7C HSPB6 MAGT1 NKD1 I3LKY7_PIG RAB40B ARF6 TMTC2 ALDH9A1 GNAI2 SRRM2 AREL1 NRAS PIGU FAM20B SRPK1 MFSD6
PSMC5 LAMTOR5 ARCN1 MTR MMADHC ECE2 PRPF8 C5orf24 NR2C2 CLNS1A CYTH2 TSPAN33 ZKSCAN1 CKMT1A RIOK3 FNBP1L ABHD4 DCTN1 ACTA2 COL1A2 SRSF3 CSRP2 EXOC2 SNX9 IGF1
FAXC ZNF462 TXN KCNIP1 VGLL3 FEZ1 NAV1 TKT ATP9A F1SDC8_PIG RNF10 SMC3 CDKN1B PPM1A NIPAL4 DYRK1A LOC100511937 GGN COPZ1 ACTC1 MAGI2 TBCD CRKL GAL3ST1 CD109
LIMS1 CMTM5 CYTH1 SRPRB UQCRC1 AGPAT1 LSAMP OLIG1 HP1BP3 CREM PPP1R7 PEMT ANKRD40 POGK ITSN2 MLF2 ATRN VIM LMBRD2 AHCYL1 CCT4 TPD52 NOP58 PPM1B RNF144A
LCLAT1 STT3A ASPA HECTD1 BMP7 KIAA0408 SPPL3 ATF2 PGAP1 LGALS1 BACE1 RANBP1 PPP2CB RALGAPA1 PDE8A B4GALT5 SLC1A2 MTMR10 NDUFA9 DNAJB2 MID1IP1 TTC3 LOC110257159 SNX29 NEFH
NAA15 ATP2A3 CHMP4A SCAPER OTUD5 LRCH1 AAK1 NELFE KANK4 ACOX1 TCP1 DIP2C SLC9A6 ATP5PO FRY TM9SF3 PNISR XPO1 EIF3H PLPP1 DYNLL2 CFH RAB3D UBXN1 ETV6
MLEC AHCYL2 TMEM68 ADORA1 PSMD1 MYO10 ACTN4 ABCE1 KLF7 DPP10 PPP1R12A DGCR2 EWSR1 CACHD1 ENPP1 C5orf30 RDX EXOC1 JUP CCDC50 SLC35F1 MAP4K4 SAMD8 PRELID3B ELOVL2
CLIC4 TOMM22 LIMK1 AGAP1 USP25 ARL6IP6 SRCIN1 ABR PCMTD1 CHD6 TSPAN3 PTPRS LARP4B IGF1R MTCL2 TMEM106B RNF103 KCNIP3 TSEN15 DAG1 C3 TADA2A HNRNPK BUB3 EMC2
NDUFV2 NEDD4L PLPP2 SLCO1A2 PIGT APMAP ZMYND11 FRMD4A PON2 HECTD2 GCA HNRNPA2B1 RAPGEF1 PCSK1N CDKL5 PLLP MEX3C PRMT5 SRSF11 TSC22D1 CCT3 PSMD7 CNTFR HPSE CALCRL
ssc-miR-202-5p DNM1 BCL2L1 INTS12 CCNG1 DCX MIR338 KIF1A MYL12A DLG2 SLC25A4 MARF1 LOC100624650 TRRAP CLK2 ATP2B1 ADAMTS4 IBTK F1RXG7_PIG FABP7 C8orf37 PSMD12 GARNL3 GATAD2B LIPA
A0A287BDP1_PIG JTB CSTB RSF1 RUFY2 MRPL18 CDH18 PHLDA1 HIF1A ASCC2 ZMAT2 FDPS ZNRF2 SRGAP2 DTD1 NUAK1 NARS1 GCLC KMT2C GABARAPL2 SLIRP KCTD3 DOCK5 FAM171B TNRC6C
SLC8A1 GPR107 A0A286ZS34_PIG APOE RAB1A HADH LRRC8A NLK ATXN2 CRIM1 CREG1 THRB POLR2C TCF7L2 FH PIAS1 TM9SF4 PANK2 RPSA TENT5C BCL9L TIMP3 PIP4P1 MAN2A2 ANO10
OXA1L ATP5F1A TANC2 CCNH HERC2 AKTIP PYGB DPP8 LIG3 FBXO11 POU2F1 RDH11 ATRX ZNF565 ARHGAP36 FCF1 RETREG1 ATP13A3 PCP4L1 TERF2 UBE2J1 ZBTB20 MIEN1 C1QTNF6 POLR2A
LZTS2 ATP6V1A VPS35 PI4K2A ARPC4 KLF3 BGN SLC2A3 DNM3 IFIT5 FYTTD1 ZHX1 WIPF2 CTDNEP1 HDGF PTP4A1 VPS36 SEC62 ADCYAP1R1 TMEM254 PLXNA1 RAB11FIP4 UCHL5 TTLL1 RPP21
GAMT FBXL5 CCNDBP1 PLAT THOC2 CUL3 SEMA7A RNF141 VCAM1 SYN2 AMOT IFT46 ELP3 XPNPEP1 PLS3 SLC7A14 SNAP25 SERINC1 CAPZB BRD10 SIK3 MAP2K4 SEMA6D DHX15 TRAPPC6B
PUM1 DIMT1 LANCL2 DCT DKC1 CMPK1 ASB6 MSL3 VAPA HIGD2A ERAL1 ARSA FXR1 HINT1 SNX7 PDE4B CALCOCO1 GHITM AKR1A1 AK5 SIDT2 GTF2A2 GM2A SEC63 CBX5
FYRD1 PHGDH BMPR2 NPEPPS KANK1 SARAF GNPTAB PDIA3 ANXA6 DDHD1 CTNNA3 CALU FADS6 RACK1 MTFR1L NDP CHURC1 MBOAT2 TMTC1 HBB IDH3B HSPA5 ABAT ECHDC1 APEX1
WWP1 ABCF3 TMBIM4 CNDP1 TUBB4A VMP1 AUP1 GLO1 FHOD3 CHODL MAP3K7 OBSL1 CNTF ADGRL3 CLDN5 GOLM2 ZSWIM5 TTLL5 ANK3 CHUK AUH MED28 NCEH1 LRPAP1 FERMT2
TCAF1 DCTPP1 TAB3 PIK3R1 GLG1 NID1 DYNC1LI2 RNFT2 WSB1 KLF6 NCOR2 EYA3 ERC1 UST ADORA3 AP1S2 TTC13 YIPF3 ISG15 RAI14 HMGCLL1 CAP2 PLK4 MTMR2 PLCB1
PKN2 CYBRD1 ERBB3 ECPAS JPT1 MPDZ LRRC8B DDR2 RRP15 FYCO1 PA2G4 VCL HACE1 OR13G1 PKIA SLC9A9 WFDC2 TNS3 CCND2 SIAE AP1G1 CLTC ssc-miR-150 CCDC92 SALL2
ACTR1B SSR3 SCML1 MTDH SPAG9 CHPT1 A0A5G2QKX6_PIG COPS4 DDOST PDK3 MBNL2 GDI2 PROX1 NEO1 SPOCK1 CEP85 TOX4 WDR47 RXRB FUBP1 SPTAN1 GOSR2 BBLN KAT7 DDX1
RPS6KA5 RTCB U2SURP TUBG2 LPAR4 TMEM87A PLCL1 SMARCB1 SYT13 DNAJA2 PANK3 CABIN1 LOC100519675 SLITRK5 METTL16 MLC1 MRPS22 APBB2 CACNG7 GDAP1 ANKLE2 TMEM278 KIF2A CSNK2A2 ABCC9
LRRC20 UNC5B TTC9 CLASP2 NTAQ1 ATN1 FUNDC2 RPL34 ACAA2 AGPAT5 KCTD2 MCCC2 KIDINS220 LARP1 FARSB GSK3A SYNE1 PTPRK BABAM1 ALG11 WAC CACNG4 YPEL5 SLC6A1 ATP6V1B2
FAM171A1 EDNRB NAA60 TXNL1 ITPA LOC102161654 ATXN3 UBE2L3 QTMAN DDX6 HGSNAT GRB2 CAMK2D PCBP4 CPEB4 KIFBP CHD2 STX17 ST13 F11R MTMR7 VCP TBC1D9 ZDHHC9 USP32
TOMM20 UBL7 COMT CADM1 SNAP91 ZZEF1 NRCAM OXSR1 POLR2F ERI3 GPBP1 ARMCX3 LIX1L NOVA2 PRKCA NUMA1 NMNAT2 HLA-DRA TXNDC12 DOCK8 SPCS2 NCOA2 ATP1B1 LMBRD1 SRP72
FKBP1B TFG SEPTIN7 NDUFV3 RPL36AL MRAS ACTR10 PREPL PEX5L FN1 CCDC71L DIRAS3 MAB21L3 BTRC ST7L SLC31A1 RFX7 DYNLL1 HSPH1 YPEL1 MANEA NUDT4 CNOT1 TMEM45A SPTLC2
SDCBP PSEN1 KMT2A LDB1 SMPD1 METAP2 CADPS TLR2 COPA COL5A1 COPG1 EBP UBLCP1 ARFGAP3 NUDT7 PTTG1IP YEATS2 TPPP EIF4A3 DISP1 P4HA1 RGS5 CRYAB PSME1 VSIR
MEA1 BLOC1S2 LRRIQ4 MPPED2 RPS5 MAVS RAB11A ZBTB17 MRPL17 RAB5A STOX2 CFLAR PDGFRA ATP2C1 NXN ARHGEF26 COL6A3 ALOX5AP ERBB4 ELOVL1 PARP1 ACTR3 MOB1B APLP2 EIF1B
POLR3K VXN ZCCHC24 CIB2 ZMYM3 CPSF3 FGF14 CNDP2 DIP2B STXBP6 ATL1 ATG3 HACD2 DAB1 CUL1 CELF2 CSRNP3 MEAF6 PARG CCPG1 RNASE1 POFUT4 PBX1 RPL14 CCNT2
CDH20 NMT1 AAGAB PTEN ZNF536 ANTXR2 SESN3 LGI4 PECR TRAPPC4 CCDC6 RC3H2 COPS3 HES7 LPGAT1 UFL1 TMEM167B KALRN SLC12A6 IREB2 SAP18 ARHGEF2 BPNT2 LRCH3 MRPS21
BEX1 RCSD1 HDGFL3 VDAC2 ACO2 SEC61A2 IAPP DCTN4 COX7A2L CDK7 CDK9 NDUFB8 ARHGAP35 SEPTIN11 ARRB2 ABHD6 NXF1 SCG3 TUBB DOCK9 ANLN A0A5G2QCF0_PIG VKORC1 TTYH2 LMO3
C1QL4 TYROBP KLHL32 RPL5 SMIM11 RPA3 UBN2 BHLHE40 FCHSD2 MED13L CPLX1 PCDH15 BICRAL SH3GLB1 OGT CNNM2 CLSTN1 PRPH FNTB TMTC3 RAB6A ERLIN2 LOC100621389-5 PLOD2 NTRK2
ENAH ATF7IP STX16-NPEPL1 OPTN EIF1 ARL6IP5 SLK MEGF9 SYAP1 ADH5 RAB7A RBBP7 ATAD1 FIS1 PAQR6 MORC2 DNAJA4 ANKH PBX2 MRPS10 KAT6A PLA2R1 GNPTG SLC29A1 PPIA
DNAJB9 RPL8 PIP5K1A IGSF8 ALDH6A1 GRAMD1B ANTXR1 ATRAID SOBP SNX17 LOC102165761 TRA2B EIF4E3 ADAP1 PSME3 CORO2B NFIB LYST GRM7 PGRMC1 CREB3L2 KCND2 FAM53B SLC35A5 MGA
MRTFB RCAN2 SMARCA5 PDGFC EFCAB14 ALCAM PTDSS1 CYBB FLT1 SLC40A1 BTBD7 NAXE RNF139 LARP4 BRD2 ALG3 TPPP3 EPB41L2 GPD2 AIDA PPP4R3B TLE4 SYNGR1 TMCC3 G3BP1
CNTN4 ABI2 PRCP SLA-DRB1 ZNF652 NT5C2 REPS1 UTRN NCS1 ATP6V0D1 EDF1 MYO6 KDM5C AGPAT3 ZC3H15 NDFIP2 COPG2 COG7 TSC1 LOC100158121-2 ANOS1-2 PTPN13 IL6ST FOXN2 FCER1G
PPIF ZNF24 PLEKHB2 PRTFDC1 KHDRBS3 EIF5 EIF4EBP2 RCAN1 EPB41L1 CNN3 XPC C12orf4 VPS53 NAP1L1 PPP1CC STAG2 SAP130 NAPA PLPPR5 CARF IGFBP5 PPP3CB SERINC3 SLC38A5 TAF1
TMUB1 EBF3 TWSG1 VMA21 CDK18 PRRC2A SLA-11 SMARCA2 LSM1 SAT1 PAN3 RAN SERTAD2 MAPK1IP1L SRPRA CLDN10 PSPC1 I3LBH4_PIG FOXK2 SRSF7 VHL PHF11 GABRG1 PPP2R2C ORC4
BTBD3 RNF2 SLC5A7 KIF21A SLA2 TYRO3 NDUFAF1 SCRG1 FLT3 PNRC2 FRMD6 SLC71A1 PPP1R2 SQOR MBTPS2 ARPC1A SEC23A ABCB7 PYGO1 ASH1L PLXNC1 NKRF ATP6AP2 SEPTIN2 PRKAR2A
ITGA10 F1S0K0_PIG SH3GL3 SURF4 SYT1 ZNF800 MED12 SCARB1 TLK1 RNF115 HDAC9 SEPTIN5 MTCH1 LOC100518170 PICALM UBE2Q1 SLC35B4 DNAJB5 SV2A PCYOX1 HSD17B12 IRAG1 SMU1 TRA2A PRKCI
ADD1 PITPNB KIF13B PSMD10 CTTNBP2 PGAM1 PHYH EEF1B2 PRORP GNB5 VASH1 CNP NR2F1 NRXN2 CHD4 NRP1 NCOA3 ABCB9 ERLEC1 DUSP11 PRKD3 ACSL4 CADM2 SCAMP5 GLIS3
CLN8 SLC25A12 CHPF2 IDH3A CASC3 WTAP PDLIM5 CLPTM1 NRDC ANKRD10 PAK1 LOC102164863 LGALS9 TMEM63A FOXJ3 CD53 MRPL49 STRADB MMP16 MYH11 RALGPS1 CHL1 YWHAG DOC2A TPI1
VEGFA BCAS3 DESI1 HUWE1 LTA4H PEAK1 ADNP IPO5 TTC28 NCKAP1 IGSF11 LRP6 CNIH4 LCAT PIGP ARRB1 EGLN3 TAB2 ARFGEF2 EIF4A1 NISCH KLF13 CST3 TMX4 SREBF2
FKBP10 WBP11 NPC2 NCOA1 CTNND2 USP4 USP24 IST1 MIF4GD PPT2 UVRAG STAM2 GTF3C6 PPP3CA BAZ2B SORBS2 SYNPO2L ADAMTS20 MBNL3 PUM2 RPL12 VAT1L B3GAT1 PDP1 DST
TRIM8 HNRNPA1 TTBK1 SYBU UBE4A VAMP1 LRRC47 GAB2 AMIGO1 ME1 CADM4 SNX3 CPEB2 KPNA3 ODF2 FEM1B JPT2 CEBPZ RRAGA DNAJC10 SCAMP3 SLC24A2 MORF4L2 NSDHL UBE4B
CTNS IDH2 ARL6IP1 AMZ2 MEF2D PDGFD INPP5A RABEP1 TTLL7 FUT9 WNK1 KLK1 SBNO1 NUFIP2 PGRMC2 TCF25 TBL1XR1 ASH2L DNAJC8 PRIMA1 WDR82 PPP2R1A KCNC3 PIGC KLF12
BRD4 DYNC1I1 LAS1L ZBTB47 HSPB8 LAPTM4B MAGED1 TUSC3 NICN1 FLRT3 FHIP2A RPS18 RBPJ ABI3BP KIAA1549 ADCY5 CAND1 JAZF1 LAMC1 ABHD2 PLP2 STAM ZDHHC16 KCNC2 STX5
PLEKHA8 RAB11FIP2 ARHGEF6 TJP1 SMYD2 A2M GBA1 PRRX2 SCFD2 SLC8A3 DCN HNRNPUL1 ENO1 TXNIP ANKRD13A COQ2 ANGEL1 EIF3L BASP1 PRELP ELMO2 CCT8 LY6G5B ADIPOR2 BNIP3
SPOCK2 GALNT10 HPS3 RAB2A MIR320 SRSF4 SRSF5 PEDS1 TRIOBP ANKFY1 PLCB4 ARID1A GNAI1 DERL1 ZNF384 VSTM2A PTBP2 SF3A1 RASSF2 NFE2L2 FAM3C GOLPH3L ZFYVE1 HSD17B4 TMEM141
RAB9A DAD1 GSC2 PLPP3 ZBTB43 ABCB8 CREBRF SHISA9 MYO9A FUT8 DUSP3 VPS72 SARS1 CCT7 DZANK1 AP1B1 OAS2 ARL2 ATF7 RPRD2 LOC100736566 PAFAH1B1 SNX19 PPP1CB RCBTB2
VPS29 PLXNB3 HNRNPC GNG2 PHKA2 KDM6A BHLHE41 ANKRD9 RAPH1 ALAS2 CALY UBQLN4 PITPNA CNOT6L EIF3K SH2B3 PNRC1 ZNF207 ARFGEF3 IDS TNR JMJD1C COPS2 STX2 NDUFA12
RPN1 ESD TARBP1 OGA RUBCN PTPRA TMEM184B SGK2 PRPF40A MED13 CBX3 REV3L ELOA CBFA2T2 DICER1 WLS EPRS1 GPRASP3 ENDOD1 UBA1

Genes annotated directly: confidence 3, Array (262):
A0A286ZUD7_PIG, ABLIM1, ACLY, ACTB, ACTG1, ACTR1A, ACTR2, ADD3, AGPAT4, AGT, ALDOC, ANK2, ANKRD17, ANXA2, ANXA5, APLP1, APOD, APP, AQP4, ARF1, ARHGEF9, ARPC2, ARVCF, ATG4A, ATP1A1,
ATP1B2, ATP5F1B, ATP5IF1, ATP5MC1, ATP5MC2, ATP6, ATP6V1G2, ATP8, ATP8A1, B2M, BAG6, BCAS1, BCL7C, BIN1, BNIP3L, BSG, CALCR, CALM1, CAPN2, CAV1, CCDC25, CCNY, CD47, CD9, CDC42,
CDIPT, CERS2, CFL1, CHN2, CHP1, CLDN11, CLDND1, CLU, CNTN1, COX1, COX2, COX3, COX6A1, CPE, CSNK2A1, CYTB, DAAM2, DAZAP2, DBNDD2, DCAF7, DDR1, DDX39B, DEGS1, DPYSL2, DYNLRB1,
EEF1A1, EIF4G3, EIF4H, ELOVL5, ENPP2, ERMN, EXOSC7, F1STV2_PIG, FA2H, FAIM2, FAM168A, FBXO21, FDFT1, FGFR2, FKBP1A, FLOT1, FMNL2, FRYL, FTL, FYN, GAB1, GABARAP, GABBR1, GAPDH, GET4,
GFAP, GJA1, GLTP, GLUD1, GLUL, GMFB, GNAS, GNAZ, GOLGA7, GPI, GPM6B, GPR37, GPR75, HACD3, HIPK1, HMGCS1, HNRNPL, HSD17B8, HSP90AA1, HSP90AB1, HSPA8, HTRA1, IGF2, ITM2B, ITM2C,
JAK1, JOSD1, KIF1B, KMT2E, LAMP2, LOC100737768, LOC110258323, LPAR1, LPCAT3, MACF1, MAG, MAP1B, MAP2, MAPK1, MAPRE2, MBP, MDH1, MDH2, MIR328, MORF4L1, MSMO1, MUC13, NCAM1, ND1, ND2,
ND3, ND4, ND4L, ND5, NDRG1, NEFL, NEFM, NFASC, NFAT5, NPC1, NUCKS1, NUDT3, OLA1, PADI2, PAK2, PCDH9, PCSK6, PEA15, PFN2, PGK1, PHYHIPL, PIP4K2A, PKM, PKP4, PLD3,
PLEKHB1, PLP1, PMP2, PPA1, PRDX1, PRRC2C, PRRG1, PSAP, PSENEN, PSMB4, PTMA, PTPRZ1, QDPR, QKI, RAB10, RBMX, REEP3, RHBDD2, RHOU, RNF13, RPL19, RPL4, RPS3, RPS4X, RTN3,
SC5D, SCARB2, SCD, SCD5, SDHB, SECISBP2L, SEL1L, SELENOP, SEMA4D, SF3B1, SHTN1, SLAIN1, SLC1A3, SLC22A17, SLC25A5, SLC44A1, SLC4A4, SLC6A8, SNU13, SOD1, SON, SORT1, SPARC, SPARCL1, SPP1,
SQLE, SRI, ssc-miR-10a-5p, ssc-miR-499-5p, SSR2, STMN2, STRN, SYT11, TF-2, TIMP2, TLR3, TMBIM6, TMC7, TMED10, TMEFF2, TMEM144, TMEM255A, TMEM59, TMEM9B, TMSB10, TMSB4X, TNC, TP53INP2, TPCN1, TRAK2,
TRIP12, TSC22D3, TUBA4A, UBA3, UBB, UCHL1, USP9X, VAPB, YWHAB, YWHAQ, YWHAZ, ZEB2
